# stomach smooth muscle (part 2 of 3)

Organism: Sus scrofa
Source: TISSUES (Jensen lab), experiments channel; confidence from 1 to 5
Aspect: BrendaTissueOBO

Genes annotated directly: confidence 0, Array, continued:
CIBAR1, INPP5D, LOC100624131, ZIC1, EFS, IFIT2, KIFC3, SH3GLB2, PCYT1B, SLC26A6, CCNYL1, DCX, BATF3, NRIP2, SEMA3D, MIR196A-2, NPY2R, RIPK1, SPNS3, PTGER4, ALKBH6, N4BP3, MRPS7, FAM78B, ZNF777,
BCL10, KCNT2, CLDN6, ULK2, RPS6KA2, ERICH3, BZW2, SESN2, ABCB6, KRT75, PFKFB2, LOC100155138, MAGOHB, MLX, TMEM101, PYROXD1, SLC49A3, CST7, PLCD4, CLDN8, TMEM114, SIX1, SPTB, LDLRAD2, GAREM1,
MSX1, MBOAT7, DCAF12, IFT56, AHSG, PSMD14, ADGRG2, RGCC, MAP2K5, PNPLA8, PKP1, NGFR, OMA1, NOX4, ZDHHC8, ORC1, LCN10, ADAT2, LOC100514282, EBF2, RASSF1, ADRA1A, WDR31, ZC3H12D, PLD4,
GRID2, MTFR1, PTH2, EPG5, TUFT1, LRP2, ZFYVE26, CRELD1, CDC42BPB, ABHD10, C5orf15, COL4A6, RDH14, EFNA5, DNAJC18, TUFM, PLS1, ZBTB2, UNC80, CHN1, SF3B6, ITGB4, CATSPER2, NAGLU, ssc-miR-365-3p,
RNF5, FGD2, SLC17A5, KRT82, ECHDC3, PTK7, WDCP, HES3, GSTM3, FUBP3, TMEM107, LOC100513362, GEMIN5, SLC66A3, USP28, HOXC13, TJAP1, MIR1285, WDR62, KIF24, KCNC4, GRIP1, TMEM126B, PHF10, TBC1D15,
RASGEF1A, TM4SF18, FAM117B, PAQR6, WDR37, UBA6, AGAP3, LITAF, MLST8, PLCL1, MID2, MRPL2, MID1IP1, STEAP3, RFX5, MYO18B, CECR2, NSMAF, PTPRB, CSK, AMMECR1, ACAT2, PFKFB4, IL18BP, XYLT2,
NAPB, BTD, E2F1, NALF2, AIG1, ZBTB37, PAK1IP1, GRIN3A, CNTNAP1, BIN3, NAA16, RCBTB1, ZFPM2, HEPACAM, LRFN1, RSPO2, NUDT19, BCL3, POLR1B, LOC100520757, MMGT1, TSPAN6, CPSF2, C9orf72, TAF13,
MARVELD3, BAG1, LOC100512926, PTCH1, MED25, PCSK4, IVL, FEZ1, PWP2, CHST11, ALG12, NGDN, GNLY, TFIP11, DUSP4, PCED1A, FA2H, POFUT1, LOC110258963, LRWD1, RABGAP1L, ARL4A, GRK5, CC2D1B, DMRT1,
RIPK4, COMMD2, SAMD14, FAM171A2, TMEM108, HTR3A, MTMR11, PALB2, GADD45G, LOC110255217, PPP2R5D, LOC102165149, TRIM13, SLC47A2, ADGRG7, LGI1, KRT18, NUP107, CLIC5, MSRB1, SCCPDH, MIDEAS, CD200R1, BBS4, DGKZ,
DSE, CRACDL, PTGS1, MAGEF1, PRDM10, TRPV5, CAMKK1, EXOSC2, IZUMO1R, EARS2, NT5C, DUOXA2, ZNF184, GLP2R, PGM3, CCDC59, TTI2, LIN37, CFAP58, ERBB3, NUP54, GPC3, PRR19, SH2D7, CCDC22,
LOC100520991, KPNA7, GSPT2, KAT2A, NFX1, OR51F2, SEC11C, P4HTM, PALS1, LRRN2, DENND2C, RPL26L1, G2E3, CACNG1, BEX1, PRPH, FUT2, LOC106504368, SPATA18, SLC35F6, A0A5G2QG23_PIG, AMBP, ABTB1, GMCL1, URM1,
NUDT5, EFL1, PIM1, XPNPEP2, MINDY3, LOC100152710, LNPK, ZNF287, CELA1, LOC100620277, ASNSD1, PLEKHG3, DCAF13, RIMBP2, CNGA2, GABRD, RAB7B, UTP14A, GDAP1L1, LRRC1, SLC7A14, CHD7, LOC100739499, SYTL1, STYX,
SPRYD4, STX18, B4GALT2, CMAS, PRKN, XRRA1, PUS3, CCDC74B, TMCC1, TCEAL8, ADAT1, ADPGK, TCF7L1, KAZN, CKAP2, BLOC1S5, HAUS7, F1SMH2_PIG, RRP9, ESPNL, B4GALNT2, C1D, PEX13, TLDC2, MMP11,
NEFH, IFRD2, DENND2D, RANBP17, UPF2, HRH1, STX12, RBFOX1, SP110, TAF3, LRRC43, AKT2, ATIC, PLB1, CFP, ZNF7, NAA30, WDR54, KRT25, RAB19, B4GALT6, SH2B1, POP4, MVP, NPHP3,
WNT7A, KIFC1, CNTNAP5, APBB1, NPLOC4, UBE2J2, NAGPA, TMEM100, MAST2, TACC3, DCLRE1A, SLC30A8, TAF6L, STK33, CSNK1G1, NSD1, KCNK17, PROM1, ASS1, BTNL9, HHIPL1, PTH1R, TOR2A, RBM41, IL7,
LMX1A, CCDC61, MSI1, MACO1, QRSL1, SIRPB2, CADM4, LOC100517771, CLN5, ENTR1, ATG2A, OSBPL3, UTP25, HSD11B2, PSMG3, RAD54B, VASH2, KIAA0040, PNP, FNDC5, ID1, KY, LOC100736569, RTF2, GSE1,
POLB, RANBP3L, GCC1, CDK15, CGREF1, AP3M2, KIF26B, B3GAT1, PKD2L1, EPHA2, GPATCH4, TTF2, BIVM, MIR187, SEC22A, MTRR, LYPD1, NUP188, RAB11FIP3, CELSR3, PYCR2, IFNAR2, GCLM, TASOR2, AP4S1,
FAM124A, ST6GALNAC2, SST, NRIP1, C11orf54, CBX4, STON2, SPATA13, LOC100525471, SP9, RCC1L, SCYL3, FIG4, GK, OSGIN2, MRPS34, WDR38, CUEDC1, HMGCL, SGMS2, SLCO1A2, TNNI1, ADAMTS6, NFATC2, SLC39A8,
GPR83, ABCF2, FBXO7, DNAJC12, IGSF11, PRND, C6orf62, ZNF512, TRIT1, RAB27A, TGM3, DYRK3, ABCG1, ADAP2, PJA1, MRPL1, BTN1A1, BCAP29, GPD2, CALCR, SETDB1, ARHGAP4, DZIP1L, LOC100153719, RNF20,
LOC100620532, APOBEC3B, RARG, NMUR2, TRIM14, POLR3D, UACA, TMEM158, B3GALT1, KCNK1, SDAD1, PKN3, SLC35B3, CRTAP, PPME1, USF2, WBP2, TMEM255B, SLC38A10, TBC1D20, HMGA2, MRPL28, PML, ZFP1, ZCCHC8,
BCCIP, A0A287AP59_PIG, DNAJC16, SLC35E4, KRTCAP3, SCIN, SERPINB8, SRM, ATAD2, SLC5A1, AGBL5, HENMT1, AMT, ABCA3, DCPS, NKX2-4, P2RY12, SDR39U1, SGSM2, HNMT, PRMT7, PHKA1, CKAP2L, CFTR, FHIP1B,
SLC7A1, SYPL2, SEMA3F, TMEM168, RANBP6, FBXO3, SPRY4, FBXO39, LOC110259265, LOC100621521, TCF15, F1S7L1_PIG, MIER1, SRPX2, SYN1, RPAP3, ITGB1BP2, CEP97, URGCP, MYC, A0A5G2QSM7_PIG, A0A5G2R6Z1_PIG, ERMP1, ZNF687, DGUOK,
CACNB1, RAB11FIP1, GSKIP, DAP3, CXorf38, HERC6, MYL1, EMILIN3, ZNF613, MEIS2, HMCN2, PNO1, IFI44, ARHGEF11, HSPA13, PLIN3, CDKN1A, LEMD2, SPP1, PHKB, FBXO22, CAVIN4, PPP3R1, DDX51, HELB,
UCP3, THNSL1, FKBP7, NOX5, SRGAP1, BLNK, VPS54, URB2, ENOSF1, OR51E2, REM1, TTC5, CCDC12, INSYN2A, SYNC, SNAP91, PTCRA, BEST1, KIAA0754, ZNF250, PRKDC, BEND6, MORC3, SLC33A1, MTHFD2,
FRMD3, THAP5, I3LFU3_PIG, UFM1, MPHOSPH8, PRPS2, TESK2, NTPCR, NSRP1, AMN, VWA2, RILPL2, SLC41A2, STING1, ZBTB6, QPCTL, PTGES3, ZNF174, TAF12, ADORA2A, NPSR1, CPS1, ENTREP2, GMNN, TRAPPC13,
PSAT1, TSPO, ARHGAP23, PARP12, CCN4, KLHDC4, A0A287B8J8_PIG, MIR214, ALKBH8, LIAS, LYN, ZCRB1, CLCN6, SPAG5, GPAM, FCAMR, ZNF789, PCGF1, SUSD4, DNAJB3, CP, L1CAM, HID1, FDPS, MACROH2A2,
LOC100153925, FOXL1, CBLN4, DBNDD1, WDR75, SUMO3, RINL, S1PR2, SELENOS, GSDMD, B9D2, CHRNA3, ARAP1, ETHE1, MSI2, ASXL1, F1RI37_PIG, UPRT, CHMP1A, INTS6L, TBX15, ZC3HC1, SLC45A2, MGAT4C, EML2,
MIR100, LRSAM1, PNLIP, BICDL2, ITPR3, STARD13, FAM110B, CBX8, LOC100513259, RPRML, ssc-miR-708-5p, MAMDC4, BAZ1A, WRAP73, TNFRSF17, FKRP, LOC100157955, KIF21A, POLR1F, IHH, RTN4IP1, BAK1, TOR4A, GLI2, ATG4C

Genes annotated directly: confidence 1, Array (4265):
A0A286ZS34_PIG, A0A287ATV8_PIG, A0A287AW63_PIG, A0A287B4H3_PIG, A0A287B5Q2_PIG, A0A287B6P1_PIG, A0A5G2QDW9_PIG, A0A5G2QED1_PIG, A0A5G2QK97_PIG, A0A5G2QKY7_PIG, A0A5G2QQM5_PIG, A0A5G2R0J5_PIG, A0A5G2R693_PIG, A0A5G2R9S5_PIG, A0A5G2RBJ3_PIG, A2M, AAK1, AAMP, AAR2, AARS1, AASDH, ABAT, ABCA5, ABCA9, ABCB10,
ABCB8, ABCB9, ABCC1, ABCC5, ABCE1, ABCF1, ABCF3, ABCG2A, ABCG5, ABHD12, ABHD13, ABHD14A, ABHD2, ABHD4, ABHD6, ABI1, ABI2, ABL1, ABR, ABRAXAS2, ABTB3, ACAA2, ACACA, ACACB, ACADL,
ACADS, ACADSB, ACADVL, ACAT1, ACBD3, ACE2, ACER3, ACIN1, ACKR2, ACKR3, ACLY, ACO1, ACOT13, ACOT9, ACOX2, ACOX3, ACP1, ACP2, ACP5, ACP6, ACSF2, ACSL1, ACSL3, ACSL4, ACSS1,
ACSS3, ACTL6A, ACTR3B, ACTR8, ACVR1, ACVR1B, ACVR2A, ACVR2B, ACY1, ADAM10, ADAM12, ADAM19, ADAM22, ADAM9, ADAMTS10, ADAMTS12, ADAMTS13, ADAMTS15, ADAMTS2, ADAMTS5, ADAMTS8, ADAMTS9, ADAMTSL1, ADAMTSL4, ADAR,
ADARB1, ADCK5, ADCY1, ADCY5, ADCY6, ADCY9, ADCYAP1R1, ADD1, ADGB, ADGRA3, ADGRG1, ADGRG6, ADGRL1, ADGRL2, ADGRL3, ADH5, ADHFE1, ADIPOR2, ADO, ADORA1, ADRA2A, ADSL, AEBP1, AEBP2, AFDN,
AFF2, AFG2A, AFTPH, AGA, AGAP1, AGER, AGFG1, AGK, AGL, AGO1, AGO2, AGO4, AGPAT2, AGPAT3, AGPAT4, AGPAT5, AGPS, AGR2, AGTR1, AGTR2, AHCTF1, AHCY, AHCYL1, AHCYL2, AHI1,
AHNAK2, AHR, AIF1, AIFM1, AIFM2, AK1, AK4, AKAP10, AKAP17B, AKIRIN1, AKR7A2, AKT1S1, AKT3, AKTIP, ALCAM, ALDH18A1, ALDH1L2, ALDH2, ALDH3A2, ALDH4A1, ALDH6A1, ALDH9A1, ALDOC, ALG10, ALG3,
ALG8, ALKBH5, ALMS1, ALOX5, ALOX5AP, ALPK1, ALPK2, AMD1, AMDHD2, AMFR, AMIGO1, AMOT, AMPH, AMZ2, ANAPC1, ANAPC11, ANAPC13, ANAPC15, ANAPC16, ANAPC2, ANAPC4, ANAPC5, ANAPC7, ANGEL1, ANGPTL1,
ANGPTL7, ANK1, ANK3, ANKFY1, ANKH, ANKIB1, ANKLE2, ANKMY2, ANKRD10, ANKRD11, ANKRD12, ANKRD13A, ANKRD13C, ANKRD16, ANKRD27, ANKRD28, ANKRD34C, ANKRD40, ANKRD44, ANKRD50, ANKRD52, ANKRD60, ANLN, ANO10, ANO6,
ANOS1-2, ANP32A, ANTKMT, ANXA1, ANXA4, ANXA7, ANXA8, AOC1, AOPEP, AP1B1, AP1G1, AP1S2, AP2A1, AP2B1, AP2M1, AP3S2, AP5S1, AP5Z1, APBB2, APCDD1L, APEH, APH1A, APLP1, APMAP, APOA1,
APOA4, APOD, APOE, APPBP2, AQP5, ARAF, AREL1, ARF5, ARF6, ARFGEF1, ARFGEF2, ARFGEF3, ARFIP1, ARG2, ARHGAP12, ARHGAP17, ARHGAP20, ARHGAP21, ARHGAP24, ARHGAP29, ARHGAP31, ARHGAP32, ARHGAP36, ARHGAP39, ARHGAP42,
ARHGAP6, ARHGEF12, ARHGEF16, ARHGEF17, ARHGEF2, ARHGEF25, ARHGEF26, ARHGEF3, ARHGEF6, ARID1A, ARID1B, ARID4B, ARID5B, ARIH2, ARL1, ARL15, ARL2, ARL6IP1, ARL6IP5, ARL8B, ARMC1, ARMC9, ARMCX2, ARMCX3, ARMH3,
ARNT, ARPC1A, ARPC1B, ARPC3, ARPC4, ARPC5, ARPC5L, ARPIN, ARRB1, ARSA, ARSJ, ARSL, ASAH1, ASAP2, ASAP3, ASB1, ASB13, ASB3, ASB6, ASB7, ASCC1, ASCC2, ASCC3, ASF1A, ASH2L,
ASPDH, ASPH, ASPNAT, ASXL2, ATAD1, ATAD2B, ATE1, ATF2, ATF3, ATF7, ATG13, ATG14, ATG2B, ATG3, ATG5, ATG7, ATG9A, ATL2, ATL3, ATN1, ATOH8, ATOSA, ATP10A, ATP10B, ATP10D,
ATP11C, ATP13A3, ATP1A4, ATP1B1, ATP1B2, ATP1B3, ATP23, ATP2B3, ATP2C1, ATP5F1E, ATP5MF, ATP5MG, ATP5MK, ATP5PO, ATP6AP2, ATP6V0A2, ATP6V0D1, ATP6V1A, ATP6V1B2, ATP6V1G2, ATP7A, ATP8A1, ATP8B1, ATP8B2, ATP9B,
ATPAF2, ATRAID, ATRN, ATRNL1, ATRX, ATXN1L, ATXN3, ATXN7, ATXN7L3, AUH, AUP1, AURKA, AUTS2, AVEN, AVPI1, AZI2, AZIN2, B3GALNT2, B4GALNT1, BABAM1, BABAM2, BACC1, BACE1, BACE2, BACH1,
BAG3, BAG5, BAIAP2, BAIAP2L2, BANK1, BANP, BARX1, BASP1, BAX, BAZ2A, BBC3, BBLN, BCAP31, BCAS3, BCAT1, BCAT2, BCKDK, BCL11A, BCL11B, BCL2L1, BCL2L13, BCL6, BCL9, BCL9L, BCLAF3,
BCOR, BCR, BDH2, BDP1, BECN1, BFAR, BHLHE40, BHLHE41, BICC1, BICD2, BICRAL, BID, BIN1, BLOC1S1, BLTP3A, BLZF1, BMI1, BMP1, BMP2K, BMP5, BMP6, BMP7, BMS1, BNC2, BNIP1,
BNIP2, BOC, BOD1, BOD1L1, BOK, BOLA1, BOLA3, BPI, BPNT1, BRCA1, BRD10, BRD3, BRD4, BRI3BP, BRICD5, BRIX1, BRK1, BROX, BRPF1, BSCL2, BSDC1, BTAF1, BTBD1, BTBD19, BTBD9,
BTG1, BTG3, BTRC, BYSL, BZW1, C11orf52, C12orf4, C12orf49, C14H12orf43, C15orf39, C16orf58, C16orf72, C18orf25, C1orf198, C1orf21, C1orf53, C1orf74, C1QC, C1QL3, C1QL4, C1QTNF6, C1QTNF7, C2, C20orf194, C20orf27,
C2CD2, C2orf88, C5H22orf23, C5orf24, C6H19orf33, C6orf89, C7orf25, C8orf37, C8orf82, CA11, CA2, CAB39, CAB39L, CABCOCO1, CABIN1, CABLES1, CACHD1, CACNA2D1, CACNB2, CACNB3, CACNG4, CACNG8, CADM1, CADM3, CALCOCO1,
CALCOCO2, CALCRL, CAMK1, CAMK1D, CAMK2D, CAMSAP2, CAMTA2, CAND1, CAPN15, CAPN5, CAPN6, CAPN7, CAPRIN2, CAPZA1, CAPZA2, CARD10, CARF, CARM1, CASC3, CASK, CASP3, CASTOR1, CASZ1, CBFA2T2, CBL,
CBR4, CBX3, CBX5, CC2D2A, CCAR1, CCDC107, CCDC127, CCDC149, CCDC186, CCDC39, CCDC43, CCDC50, CCDC69, CCDC71, CCDC71L, CCDC88A, CCDC88C, CCDC90B, CCDC93, CCDC97, CCHCR1, CCL19, CCL21, CCL24, CCL5,
CCN1, CCN2, CCN3, CCNB1, CCNC, CCNDBP1, CCNH, CCNK, CCNT1, CCPG1, CCRL2, CCT2, CCT3, CCT4, CCT5, CCT6A, CCT7, CCT8, CD1D, CD2, CD209, CD22, CD276, CD2AP, CD302,
CD34, CD36, CD37, CD3D, CD4, CD44, CD53, CD58, CD63, CD68, CD79A, CD83, CD84, CD86, CD99L2, CDAN1, CDC25B, CDC26, CDC27, CDC42BPA, CDC42EP4, CDC42SE1, CDC5L, CDC7, CDC73,
CDCA7L, CDH11, CDH12, CDH22, CDIP1, CDK10, CDK12, CDK13, CDK14, CDK16, CDK18, CDK19, CDK20, CDK2AP1, CDK5RAP2, CDK5RAP3, CDK6, CDK7, CDK8, CDK9, CDKL5, CDKN2A, CDKN2AIP, CDKN2B, CDKN2C,
CDON, CDS1, CDYL, CEACAM18, CEBPA, CEBPD, CEBPG, CEBPZ, CELF2, CELSR1, CENATAC, CENPI, CENPM, CENPV, CENPW, CEP164, CEP295, CEP350, CEP41, CEP68, CEP85, CEP95, CERS2, CERS5, CES1,
CFAP97, CFB, CFL2, CFLAR, CGNL1, CH25H, CHCHD10, CHCHD2, CHCHD3, CHD2, CHD4, CHD6, CHD8, CHGA, CHI3L1, CHIC1, CHIC2, CHL1, CHMP2A, CHMP2B, CHMP3, CHMP4A, CHMP4B, CHMP5, CHN2,
CHODL, CHORDC1, CHPF, CHPT1, CHST10, CHST2, CHST3, CHSY1, CHUK, CHURC1, CIAO1, CIAO2B, CIART, CIB1, CIB2, CIC, CIDEB, CIDEC, CILK1, CINP, CISD3, CITED1, CITED4, CIZ1, CKMT1A,
CLASP2, CLCN3, CLDN1, CLDN18, CLDN3, CLDN4, CLDN5, CLEC14A, CLEC16A, CLEC2D, CLEC3B, CLINT1, CLIP1, CLIP3, CLK1, CLK2, CLMN, CLN6, CLNS1A, CLPB, CLPTM1, CLPX, CLTC, CLU, CLUH,
CMBL, CMIP, CMKLR1, CMPK1, CMTM6, CMTR1, CNDP2, CNIH1, CNNM2, CNNM3, CNOT11, CNOT2, CNOT3, CNOT4, CNOT6L, CNOT7, CNOT8, CNOT9, CNPPD1, CNRIP1, CNTF, CNTLN, CNTN4, COA4, COBLL1,
COG1, COG4, COG5, COG6, COG7, COG8, COL11A2, COL12A1, COL18A1, COL21A1, COL22A1, COL2A1, COL4A1, COL4A2, COL8A2, COLEC10, COMMD1, COMMD4, COMT, COMTD1, COPB2, COPG2, COPS2, COPS3, COPS4,
COPS5, COPS7A, COPS8, COPS9, COPZ1, COQ10B, COQ2, COQ4, COQ5, COQ6, COQ8A, COQ9, CORO2B, CORO6, COX10, COX15, COX17, COX5B, COX6B1, COX7A2, COX7C, CPD, CPE, CPEB2, CPEB3,
CPEB4, CPLANE1, CPLX1, CPNE1, CPNE3, CPPED1, CPSF3, CPSF6, CPT1B, CRACD, CRADD, CRAMP1, CRAT, CRB2, CRBN, CREB1, CREB3, CREB3L2, CREB5, CREBBP, CREBZF, CREG1, CREM, CRHR1, CRIM1,
CRISPLD2, CRKL, CRLF3, CRTC2, CRYAB, CRYBB3, CRYL1, CRYZL1, CSDC2, CSF1, CSF2RB, CSF3R, CSGALNACT2, CSMD1, CSNK2A2, CSPG4, CSRP2, CSTF1, CSTF2T, CSTF3, CTBP2, CTBS, CTDNEP1, CTDSP2, CTF1,
CTIF, CTNS, CTPS2, CTRB2, CTRC, CTSA, CTSC, CTSO, CTSS, CTSV, CTTNBP2, CTTNBP2NL, CUEDC2, CUL2, CUL3, CUL4B, CUL7, CUTA, CUX1, CUX2, CWC25, CWF19L1, CWF19L2, CXXC1, CYB561,
CYB5A, CYB5R1, CYB5R3, CYBB, CYC1, CYFIP2, CYP21A1, CYP2A19, CYP2J34, CYP2U1, CYP3A22, CYP4V2, CYRIA, CYRIB, CYSRT1, CYTH1, CYTH2, CYTH4, CZIB, DAAM1, DAB1, DAB2IP, DACT1, DACT2, DAG1,
DAGLA, DALRD3, DBP, DBT, DCAF1, DCAF17, DCAF6, DCAF8, DCAKD, DCHS1, DCLK2, DCP1B, DCT, DCTD, DCTN1, DCTN2, DCTN5, DCTPP1, DCUN1D3, DCUN1D4, DCUN1D5, DDAH1, DDHD1, DDHD2, DDIT3,
DDX1, DDX18, DDX21, DDX28, DDX3X, DDX42, DDX50, DDX54, DECR1, DEF8, DEK, DELE1, DENND10, DENND1A, DENND1B, DENND2B, DENND4A, DENND4C, DENND6A, DEPDC5, DERL1, DESI1, DESI2, DFFA, DGCR2,
DGCR8, DGKA, DGKD, DGKH, DGKQ, DHDDS, DHRS3, DHRS7, DHTKD1, DHX15, DHX16, DHX32, DHX35, DHX37, DIABLO, DIAPH2, DICER1, DIO2, DIPK1B, DIPK2A, DIS3L2, DISP1, DIXDC1, DKC1, DKK2,
DLAT, DLC1, DLD, DLEU7, DLGAP4, DLL1, DLST, DMTF1, DNAJA1, DNAJA4, DNAJB11, DNAJB12, DNAJB2, DNAJB4, DNAJB9, DNAJC1, DNAJC10, DNAJC13, DNAJC14, DNAJC3, DNAJC8, DNASE1L1, DNHD1, DNM1, DNMBP,
DNMT3B, DNTTIP2, DOC2A, DOCK1, DOCK7, DOCK8, DOK1, DOP1A, DPAGT1, DPCD, DPEP1, DPM1, DPP10, DPP4, DPP6, DPP7, DPP8, DPP9, DPY19L3, DPYD, DR1, DRAM2, DRG1, DROSHA, DSG2,
DST, DTD1, DTNB, DTWD1, DTX3, DUOX2, DUSP1, DUSP11, DUSP12, DUSP18, DUSP3, DVL1, DXO, DYNC1I2, DYNC2H1, DYNC2I1, DYNLT3, DYRK1B, DYRK2, DZANK1, DZIP1, E2F4, EAPP, EBAG9, EBF3,
ECD, ECE1, ECH1, ECHDC1, ECHDC2, ECHS1, ECI2, EDC3, EDC4, EDNRA, EDNRB, EDRF1, EEF1AKMT3, EEF1D, EEF2, EEF2K, EEFSEC, EEIG2, EFCAB14, EFHD1, EFNA1, EFNB2, EFR3A, EFR3B, EFTUD2,
EGFL8, EGFR, EGLN1, EHBP1, EHD1, EHD4, EHHADH, EHMT2, EID1, EIF1AD, EIF1AY, EIF1B, EIF2B1, EIF2B2, EIF2B5, EIF2S1, EIF3A, EIF3D, EIF3E, EIF3I, EIF3J, EIF4A3, EIF4E, EIF4EBP1, EIF4G1,
EIF5B, ELF1, ELF2, ELF4, ELL, ELL2, ELMO2, ELMOD1, ELN, ELOA, ELOB, ELOVL1, ELP2, ELP3, EMC1, EMC10, EMC2, EMC3, EMC4, EMCN, EMG1, EMILIN1, EMILIN2, EML4, EMSY,
EMX2, EN2, ENDOD1, ENG, ENOPH1, ENPP2, ENPP4, ENSA, ENTPD4, ENTPD5, ENTPD6, ENTPD7, ENTREP1, ENTREP3, EOGT, EP300, EP400, EPAS1, EPB41, EPB41L1, EPB41L2, EPB41L4B, EPC1, EPC2, EPDR1,
EPHB2, EPHB3, EPHX2, EPS15, EPS8, ERAL1, ERBB4, ERC1, ERCC6L2, ERFE, ERG, ERGIC1, ERGIC3, ERH, ERI3, ERLEC1, ERLIN2, ERO1A, ERP29, ESCO1, ESF1, ESRRG, ESS2, ESYT1, ESYT2,
ETFA, ETFB, ETFDH, ETS1, ETS2, ETV1, EXD3, EXO5, EXOC5, EXOC6B, EXOC7, EXOSC1, EXOSC10, EXOSC4, EXOSC6, EXOSC8, EXOSC9, EXT1, EXTL3, EYA1, EYA3, EZH1, EZR, F10, F11R,
F13A1, F1RF63_PIG, F1RHI4_PIG, F1RIK6_PIG, F1RJS7_PIG, F1RNZ2_PIG, F1RW79_PIG, F1RXG7_PIG, F1S4M2_PIG, F1SCQ0_PIG, F1SDC8_PIG, F8, F8A1, FABP5, FADS6, FAH, FAIM2, FAM102A, FAM114A1, FAM117A, FAM120A, FAM120B, FAM120C, FAM135A, FAM13A,
FAM13C, FAM149A, FAM168A, FAM171A1, FAM171B, FAM174B, FAM178B, FAM185A, FAM199X, FAM204A, FAM20B, FAM3B, FAM3C, FAM53B, FAM76A, FAM8A1, FANK1, FAP, FAR1, FARP1, FARSB, FASTKD4, FAT3, FAXC, FBH1,
FBLN2, FBLN5, FBP1, FBRSL1, FBXL19, FBXL3, FBXL4, FBXL5, FBXO11, FBXO17, FBXO28, FBXO30, FBXO33, FBXO40, FBXO42, FBXO6, FBXO8, FBXO9, FBXW11, FBXW4, FBXW5, FCER1G, FCF1, FCGBP, FCGR2B,
FCHO2, FCHSD2, FCN1, FCN2, FCSK, FEN1, FEZ2, FGD1, FGD3, FGD4, FGD6, FGF10, FGF23, FGFR1, FGFR1OP2, FHL2, FHL3, FIBIN, FICD, FILIP1, FILIP1L, FIP1L1, FIS1, FITM2, FKBP14,
FKBP15, FKBP4, FKBP5, FLNB, FLOT2, FLRT2, FLRT3, FLT1, FMNL2, FMR1, FNBP1, FNBP1L, FNDC1, FNDC3A, FOXE3, FOXF2, FOXJ1, FOXJ3, FOXN2, FOXN4, FOXO4, FOXP3, FOXP4, FOXQ1, FPGS,
FRAS1, FRMD4A, FUCA1, FUCA2, FUNDC1, FUNDC2, FUOM, FURIN, FUS, FUT8, FXN, FXR1, FXR2, FXYD3, FXYD5, FXYD6, FYRD1, FYTTD1, FZD4, FZD7, GAA, GAB2, GABARAPL2, GAK, GAL3ST1,
GALK1, GALK2, GALM, GALNS, GALNT1, GALNT10, GALNT11, GALNT18, GALNT2, GALNT7, GALR3, GALT, GAMT, GAN, GAP43, GARRE1, GARS1, GART, GAS2L3, GAS6, GAS7, GASK1A, GATA3, GATAD2B, GATC,
GBA2, GBF1, GCN1, GDAP2, GDF10, GDF11, GDI2, GFAP, GFPT1, GFUS, GGA1, GGA2, GGCX, GGT7, GGTA1, GHR, GHRHR, GHSR, GID8, GIGYF1, GINM1, GIT2, GLB1L, GLCCI1, GLCE,
GLI1, GLIPR1, GLIPR2, GLIS2, GLO1, GLRX3, GLRX5, GLS, GLT8D2, GLYCTK, GLYR1, GM2A, GMFB, GMPPA, GMPR, GNAI1, GNAI3, GNAZ, GNB2, GNB5, GNG10, GNG2, GNL2, GNL3L, GNPTAB,
GNPTG, GOLGA1, GOLGA3, GOLGA4, GOLGA7, GOLM1, GOLM2, GOLPH3L, GORASP1, GORASP2, GOSR2, GOT1, GP1BB, GPAA1, GPANK1, GPATCH2L, GPBP1, GPBP1L1, GPC1, GPCPD1, GPD1L, GPER1, GPR107, GPR108, GPR137B,
GPR155, GPR173, GPR180, GPR63, GPRASP3, GPRC5B, GPRIN1, GPS2, GPX2, GPX7, GPX8, GRAMD1A, GRAMD2A, GRB2, GREB1L, GRIFIN, GRIN2C, GRIPAP1, GRSF1, GSG1L, GSK3A, GSPT1, GSR, GSTA4, GSTCD,
GSTK1, GSTO1, GTF2B, GTF2E2, GTF2I, GTF2IRD1, GTF3C4, GTF3C5, GTPBP1, GTPBP2, GTPBP4, GUCA2B, GUCD1, GUCY1A1, GXYLT2, GYG1, GYPC, GYS1, GZMB, H2AC12, H2AC20, H2AC21, H2AW, H2AZ1, HABP4,
HACE1, HADH, HADHA, HADHB, HAMP, HAND2, HAS1, HAX1, HBB, HBS1L, HCCS, HCFC1R1, HCFC2, HCN3, HDAC1, HDAC2, HDAC4, HDAC5, HDAC6, HDAC7, HDAC9, HDDC3, HDGF, HDGFL3, HDHD2,
HEATR1, HEATR5A, HEATR5B, HEBP1, HEBP2, HECA, HECTD1, HECTD3, HELZ, HERC1, HERC2, HERC4, HES7, HEXA, HEXD, HEXIM1, HGSNAT, HHAT, HIBADH, HIC2, HIF1AN, HIGD1A, HIGD2A, HINT1, HIP1,
HIP1R, HIPK3, HIPK4, HIRA, HIVEP2, HK1, HLCS, HLF, HM13, HMBOX1, HMG20A, HMGB1, HMGCLL1, HMGCS1, HMGXB4, HMOX1, HMX3, HNF1A, HNF4A, HNRNPA2B1, HNRNPAB, HNRNPC, HNRNPD, HNRNPDL, HNRNPH3,
HOPX, HOXA2, HOXA4, HP, HP1BP3, HPGD, HPS3, HPSE, HR, HRH4, HS1BP3, HS2ST1, HS6ST1, HS6ST2, HS6ST3, HSD11B1, HSD17B10, HSD17B12, HSD17B4, HSDL1, HSDL2, HSF2BP, HSF4, HSPA12A, HSPE1,
HSPG2, HSPH1, HTR1B, HTRA3, HUS1, HVCN1, HYCC1, HYCC2, HYI, HYOU1, HYPK, I3L9Z6_PIG, I3LKY7_PIG, I3LLG5_PIG, I3LM43_PIG, IAH1, IARS1, IARS2, IBTK, ICA1L, ICE1, ICMT, IDE, IDH3A, IDH3B,
IDH3G, IER3IP1, IFI30, IFNGR1, IFRD1, IFT122, IFT172, IFT43, IFT46, IFT52, IGF2R, IGFBP2, IGFBP6, IGSF1, IKBIP, IKZF2, IKZF4, IKZF5, IL17B, IL17D, IL17F, IL17RA, IL17RD, IL18R1, IL1R1,
IL33R, IL4R, IL6ST, ILDR1, ILKAP, IMMT, IMP4, ING3, ING4, INHA, INO80, INO80D, INPP4B, INPP5B, INPP5J, INPP5K, INPPL1, INSIG1, INTS12, INTS14, INTS3, INTS6, INTS8, INTS9, INVS,
IP6K1, IPO11, IPO13, IPO8, IPO9, IQCE, IQSEC1, IRAK1, IRAK2, IRAK3, IRAK4, IREB2, IRF2, IRF3, IRF9, IRS1, ISG12(A), ISG15, ISL1, ISLR, ISM1, IST1, ITGA10, ITGA11, ITGA2,
ITGA3, ITGA5, ITGA9, ITGAV, ITGB1BP1, ITGB2, ITGB5, ITGBL1, ITIH2, ITIH5, ITPK1, ITPKC, ITPR2, ITPRIP, ITSN1, ITSN2, IVNS1ABP, JADE2, JAG1, JAK2, JAM2, JARID2, JCAD, JCHAIN, JMJD8,
JMY, JPH2, JPH4, JPT1, JPT2, JTB, JUP, K7GKB8_PIG, K7GNK3_PIG, K7GSB8_PIG, KANK1, KANK4, KANSL1, KANSL2, KANSL3, KAT14, KAT6A, KAT6B, KAT7, KAT8, KATNAL1, KCMF1, KCNA1, KCNB1, KCNC2,
KCNC3, KCNE4, KCNE5, KCNG2, KCNIP2, KCNJ3, KCNN4, KCNQ4, KCP, KCTD10, KCTD12, KCTD2, KCTD20, KCTD3, KCTD5, KCTD9, KDELR1, KDELR3, KDM1A, KDM2A, KDM4A, KDM5A, KDM5B, KDM5C, KDM6A,
KDM8, KDR, KHDC4, KIAA0408, KIAA0930, KIAA1549, KIAA1671, KIAA2013, KIF13B, KIF16B, KIF1B, KIF1C, KIF21B, KIF2A, KIF7, KIFAP3, KIRREL1, KITLG, KIZ, KLF13, KLF3, KLF4, KLF7, KLF8, KLF9,
KLHDC10, KLHDC2, KLHDC7B, KLHL18, KLHL23, KLHL28, KLHL42, KLHL5, KLHL9, KMO, KMT2C, KPNA3, KPTN, KRAS, KREMEN1, KRT10, KRT15, KRT20, KRT8, KTI12, KYAT3, LACC1, LACTB2, LAMP1, LAMTOR1,
LAMTOR3, LAMTOR4, LANCL1, LANCL2, LARP4, LARP4B, LAS1L, LATS1, LBP, LCLAT1, LCP1, LDAH, LDB1, LDB2, LDLRAP1, LEMD3, LEPROT, LGALS3, LGALS4, LGALS7, LGALSL, LHB-2, LHFPL1, LHFPL4, LHPP,
LIFR, LIG3, LIMA1, LIMCH1, LIMD1, LIMS1, LIN7C, LINGO1, LIPA, LIPE, LMAN1, LMBR1, LMBRD2, LMF1, LMF2, LMNA, LMNB2, LMO3, LMO4-2, LOC100152536, LOC100152940, LOC100153205, LOC100153340, LOC100153366, LOC100153468,
LOC100153598, LOC100154128, LOC100154959, LOC100155572, LOC100156664, LOC100157018, LOC100510975, LOC100511937, LOC100512195, LOC100513346, LOC100513517, LOC100513868, LOC100514909, LOC100515534, LOC100517649, LOC100518170, LOC100518330, LOC100519473, LOC100521688, LOC100522225, LOC100522569, LOC100522887, LOC100523079, LOC100523244, LOC100524144,
LOC100524431, LOC100524855, LOC100524873, LOC100525318, LOC100525350, LOC100620521, LOC100622590, LOC100622780, LOC100623255, LOC100624086, LOC100624149, LOC100624152, LOC100624329, LOC100625810, LOC100626318, LOC100627167, LOC100736566, LOC100737113, LOC100737265, LOC102158693, LOC102159861, LOC102161654, LOC102162486, LOC102164547, LOC102165849,
LOC102166678, LOC102167001, LOC106504189, LOC106506400, LOC110255326, LOC110257159, LOC110257935, LOC110258087, LOC110258131, LOC110258323, LOC110258620, LOC110259080, LOC110259162, LONP2, LONRF3, LOX, LOXL1, LOXL2, LPGAT1, LPIN1, LPIN3, LRBA, LRCH1, LRCH2, LRCH3,
LRCH4, LRIG1, LRIG2, LRIG3, LRP10, LRP11, LRP6, LRPAP1, LRPPRC, LRR1, LRRC20, LRRC27, LRRC3C, LRRC40, LRRC41, LRRC45, LRRC47, LRRC57, LRRC58, LRRC8A, LRRFIP1, LRRIQ4, LRRK1, LRRK2, LRRN4,
LRRTM3, LRRTM4, LRTM2, LSAMP, LSG1, LSM1, LSM14A, LSM2, LSM6, LSMEM2, LTA, LTBP2, LTBR, LTN1, LUC7L3, LUZP1, LXN, LYPLA1, LYST, LYVE1, LYZ, LYZL6, LZIC, LZTFL1, LZTR1,
LZTS1, LZTS2, M6PR, MAD2L1BP, MADCAM1, MADD, MAFF, MAGI3, MAGT1, MAK16, MAL2, MALT1, MAML2, MAML3, MAN1A1, MAN1A2, MAN2A2, MANBAL, MANEA, MANF, MAP1A, MAP1LC3A, MAP1LC3B, MAP2, MAP2K4,
MAP3K1, MAP3K12, MAP3K2, MAP3K3, MAP3K7, MAP3K9, MAP4K3, MAP4K4, MAP7D1, MAPK14, MAPK1IP1L, MAPK4, MAPK6, MAPK8, MAPKAPK2, MAPKAPK3, MAPKAPK5, MAPKBP1, MARCHF5, MARCHF6, MARCKS, MARK1, MARK4, MATN2, MATN4,
MAVS, MAZ, MBD2, MBD5, MBD6, MBIP, MBNL3, MBOAT2, MBP, MBTD1, MBTPS1, MBTPS2, MCAM, MCAT, MCCC2, MCEE, MCFD2, MCL1, MCM2, MCM3AP, MCMBP, MCU, MDGA2, MDM2, MDM4,
MECP2, MED1, MED12, MED14, MED15, MED17, MED23, MED24, MED27, MED6, MED9, MEDAG, MEGF6, MEGF9, MEMO1, MEOX1, MEOX2, MESD, MESP2, METAP2, METTL16, METTL21A, METTL24, METTL3, METTL9,
MEX3A, MEX3C, MFAP2, MFAP3, MFGE8, MFN2, MFNG, MFSD11, MFSD8, MGA, MGAT5, MGMT, MGRN1, MGST3, MIA3, MICAL2, MICALL1, MICU1, MIEF1, MIEN1, MIER3, MIF, MIF4GD, MIGA1, MIMS2,
MINDY1, MINK1, MINPP1, MIOS, MIR105-1, MIR107, MIR1224, MIR130B, MIR133B, MIR1343, MIR149, MIR181A-1, MIR182, MIR185, MIR192, MIR195, MIR210, MIR212, MIR23A, MIR23B, MIR27A, MIR320, MIR324, MIR326, MIR338,
MIR342, MIR370, MIR383, MIR503, MIR574, MIR7-2, MIR874, MIR935, MITF, MKKS, MKNK1, MLLT10, MLLT3, MLXIP, MMAB, MMP14, MMP15, MMP23, MMS19, MMUT, MN1, MNAT1, MOB1B, MON1A, MON2,
MORC2, MORF4L2, MORN4, MOSPD1, MOSPD2, MOSPD3, MPC2, MPDU1, MPDZ, MPHOSPH9, MPPE1, MPPED2, MRAS, MRC1, MRC2, MRM1, MROH1, MRPL13, MRPL14, MRPL18, MRPL20, MRPL3, MRPL38, MRPL39, MRPL43,
MRPL45, MRPL47, MRPL48, MRPL49, MRPL52, MRPL53, MRPS15, MRPS18A, MRPS2, MRPS22, MRPS24, MRPS26, MRPS31, MRPS6, MRRF, MRTFA, MRTFB, MSANTD2, MSH4, MSL2, MSMO1, MST1R, MTA3, MTARC1, MTARC2,
MTCH1, MTCP1, MTDH, MTERF3, MTF1, MTFR1L, MTHFD1, MTHFD2L, MTHFR, MTHFSD, MTMR1, MTMR10, MTMR2, MTMR3, MTMR7, MTMR9, MTO1, MTOR, MTPAP, MTR, MTSS1, MTUS1, MUC2, MX1, MXD1,
MXD4, MYBL1, MYBL2, MYCBP2, MYD88, MYEF2, MYH1, MYNN, MYO10, MYO1D, MYO1E, MYO5A, MYO9A, MYOM1, MYSM1, N4BP1, NAA10, NAA15, NAA25, NAA35, NAA38, NAA50, NAA60, NAALADL2, NAB2,
NABP1, NABP2, NACC1, NAGA, NAGK, NANOS1, NAP1L1, NAPA, NAPG, NARS1, NASP, NAV1, NAV3, NAXE, NBEAL1, NBEAL2, NBL1, NBN, NCALD, NCAM1, NCAPG2, NCBP1, NCBP2, NCBP3, NCEH1,
NCK1, NCKAP1L, NCKAP5L, NCL, NCOA2, NCOA3, NCOA4, NCOA5, NCOA7, NCOR2, NCSTN, NDEL1, NDFIP1, NDFIP2, NDRG1, NDST2, NDUFA3, NDUFA8, NDUFA9, NDUFAB1, NDUFB1, NDUFB11, NDUFB2, NDUFB4, NDUFB5,
NDUFB6, NDUFB9, NDUFS1, NDUFS2, NDUFS6, NDUFS7, NECTIN3, NEDD1, NEDD4L, NEDD8, NEK7, NEK9, NELFE, NEMF, NENF, NES, NEXN, NFASC, NFKB1, NFKBIA, NFKBIL1, NFKBIZ, NFS1, NFYB, NFYC,
NGEF, NGLY1, NHEJ1, NHERF2, NHLRC2, NHS, NHSL1, NHSL2, NIBAN2, NIF3L1, NIFK, NIN, NIPAL3, NIPBL, NIPSNAP3A, NIT1, NIT2, NKAPD1, NKD1, NKRF, NKTR, NKX2-5, NLGN1, NLK, NLRC5

Identifier: BTO:0001818
Parent terms: is a smooth muscle; part of stomach
